Organism: Homo sapiens
Source: miEAA, NPInter precursor

microRNAs (1):
- hsa-mir-320a

microRNA set: EIF3F
